Organism: Schizosaccharomyces pombe
Source: Gene Ontology annotations
Aspect: molecular function
Evidence codes: IBA biological aspect of ancestor; IEA electronic annotation

Genes annotated directly (1):
- mpi1: enables, IEA; IBA

GO term: mannose-6-phosphate isomerase activity
Catalysis of the reaction: D-mannose 6-phosphate = D-fructose 6-phosphate.
Identifier: GO:0004476
Parent terms: is a intramolecular oxidoreductase activity, interconverting aldoses and ketoses
